# hereditary spastic paraplegia 28

Organism: Homo sapiens
Source: GenCC gene-disease validity submissions

Genes (1):
- DDHD1 (DDHD domain containing 1): moderate (autosomal recessive, Ambry Genetics); strong (autosomal recessive, Labcorp Genetics (formerly Invitae)) PMID:23176821 PMID:24989667; supportive (autosomal recessive, Orphanet) PMID:23176821; definitive (autosomal recessive, G2P) PMID:15786464 PMID:23176821; 1 more

Identifier: MONDO:0012256
